Organism: Homo sapiens
Source: ChEA3 tissue library, lymphatic
Content: genes co-expressed with the factor in samples of this tissue

Co-expressed genes (300):
SELENON, BACE1, DENND2B, RCN1, AGAP1, CTTNBP2NL, SPAAR, HOXA3, NRP1, RCN1P2, LRP4, CADM3, SBF2, ITPRIPL2, TRIOBP, ANO5, HOXB3, RNF103, ZBED3, EFS, HOXA7, EPB41L4A, RP11-568K15.1, PINK1, DRC11,
TNFAIP1, ANKRD40, YAP1, INPP5A, PPFIA1, FXYD6, HSPA12A, NDRG2, SMAD1, TLN2, SORBS3, EHBP1, CAPN5, KIAA1191, RIPOR1, TMEM98, DNAAF4, GPR162, CBY1, RP1, STARD13, KIAA1614, RP11-96C23.11, AC240274.1, ABO,
OR8T1P, PAPLN, RP11-266K4.1, ADAP2, ZNRF2P2, AC027682.1, MTRF1L, CLDN34, RP11-1223D19.2, AC144568.4, ST7, MOSMO, RP11-844P9.2, CCPG1, SLC24A3, IGKJ1, ADAMTSL4, EPN2, RP13-512J5.1, RP11-755J8.1, MLEC, SSPN, ZSWIM8, ARMCX4, IGFBP7,
RP11-1223D19.1, RP4-777O23.3, OS9, REP15, SMPDL3B, FTCDNL1, SMIM10L2B, HEBP1, RTL1, TAOK1, CR848007.2, GJA5, HCAR2, ZNF629, ACKR5, SLCO3A1, ERMAP, AC108938.5, NPAS2, RNASE2, INSL6, TAS2R1, MEIS1, PKD1L3, ANOS1,
RP13-228J13.10, TP53TG3D, ACSM4, CYP4F25P, PDE3A, SULT1A2, UBXN8, RPL23AP34, ANKRD20A1, SETMAR, CCDC192, VASH1, RP11-403I13.4, RP11-848G14.2, RP11-403I13.9, RP11-236F9.2, OR2A9P, OR5BA1P, KCNE3, LMCD1, OR2A1, RP11-495P10.10, RP11-553K23.2, BAALC, RAB40A,
PTEN, SEPTIN14P19, LRRC7, RP11-250H24.2, CCDC196, ZNF883, XXBAC-BPG32J3.20, LINC03124, LMLN, C1QTNF9B, RP11-84A14.6, ANKRD20A2P, BEND7, RP11-113D6.10, SNX18P3, ACOT6, SCAMP1, RP1-172H20.4, AK1, DUSP19, NR2E3, ANKRD20A17P, AC016582.2, LRRC8B, MBL1P,
RP11-55J15.2, AC027612.6, FAM187A, SEC22B, RP11-23J9.6, PPP1R2P1, OAZ2, ADRB3, FAM91A1, NUPR2, RP11-112J1.3, RP11-69H7.2, SMURF1, RP1-152L7.5, OR4N2, RP11-50E11.2, NOS3, IGKJ2, BP-2171C21.2, OR5BK1P, SLC9C2, MAGI2, CIBAR1, TRABD2B, INHCAP,
ACSM5, SPOPL, PRSS51, ERVMER34-1, NUDT3, NUS1, BMS1P17, PRKG1, TMEM202, AC000095.12, BP-2189O9.2, AC008694.3, YTHDF3, H3P4, RP13-210D15.9, RP11-249L12.1, AP005242.1, RPS21P4, RP13-33H18.1, HAPSTR1, RP11-108M9.5, AC004381.8, OR2C3, CSPG4P5, DGAT2,
C16orf82, PGA5, RP11-403P17.5, PKP4, SIX5, GPR79P, RNASE3, RP11-382B18.5, DPY19L4, XX-FW81066F1.2, RP5-1059H15.1, UHRF2P1, CCDC150P1, RAI2, CPEB2, XXBAC-BPG181B23.6, DEFB109A, TMC3, CATSPERZ, PCSK6, BMS1P21, CT83, RP11-574E24.3, RFPL1, RNY4P13,
ADH7, NPNT, ACR, CXorf51B, FAM91A3P, SLC30A5, AGAP12P, CST13P, ZBTB45P1, SULT1A4, PDXDC1, BBOF1, RP11-213G2.1, RP11-506K19.1, RP11-611O2.3, CTD-2285G11.1, ATG9B, MRGPRF, GXYLT1P4, RP11-407P15.1, ALX3, CSNK2A1, PTPRG, ALDH3B1, ETNK2,
TUBA3C, TRIL, GUCY2EP, E2F4, ADAM7, AC025263.3, BMS1P3, HOXB7, MTHFD1L, AC007272.3, NKD1, PFN1P3, SLC22A4, RP11-419C5.2, DDN, LARP6, CSPG4, RPSAP65, RP4-758J24.4, NRG1, GLUD1P2, C3orf80, LINC00674, HOXA4, PRM2,
NBPF1, PPP1R2B, RP11-113C12.4, TPTE, PFN1P6, ARMCX3, SPTLC1P1, RP11-474N8.9, IQCF5, ADAM21, TMEM231, DEFB109D, POLDIP2, MRPL35P3, NKX6-2, RP11-215A19.2, PRICKLE1, RP13-210D15.4, DONSON, BTNL10P, RP11-369J21.13, RP11-262H14.11, H2BC1, OR7E47P, GLIS2

Transcription factor: TCF7L2 (transcription factor 7 like 2)
